TOPOTECAN HYDROCHLORIDE
Homo sapiens, DSigDB

Evidence: PubChem bioassay activity

Targets (40):
- AR (androgen receptor): Potency 0.3758 uM; AR Potency (uM) 0.943918 uM; Ratio Potency (uM) 1.24545 uM
- BCL2L1 (BCL2 like 1)
- CACNA1H (calcium voltage-gated channel subunit alpha1 H)
- CFTR (CF transmembrane conductance regulator)
- CRHBP (corticotropin releasing hormone binding protein)
- CRHR2 (corticotropin releasing hormone receptor 2)
- CYP19A1 (cytochrome P450 family 19 subfamily A member 1): Potency 5.308 uM
- ESR1 (estrogen receptor 1): Ratio Potency (uM) 3.01065 uM; ER Potency (uM) 5.10819 uM; Potency 7.4978 uM; Potency 11.9856 uM
- HBB (hemoglobin subunit beta): Potency 12.5893 uM
- HCRTR1 (hypocretin receptor 1)
- HIF1A (hypoxia inducible factor 1 subunit alpha): Potency 0.2512 uM
- IDE (insulin degrading enzyme)
- IDH1 (isocitrate dehydrogenase (NADP(+)) 1): Potency 1.1582 uM
- IL1B (interleukin 1 beta)
- KCNQ1 (potassium voltage-gated channel subfamily Q member 1)
- KEAP1 (kelch like ECH associated protein 1): AC50_uM 3.7 uM
- KLK7 (kallikrein related peptidase 7)
- KMT2A (lysine methyltransferase 2A): Potency 44.6684 uM
- MCL1 (MCL1 apoptosis regulator, BCL2 family member)
- MDM2 (MDM2 proto-oncogene)
- MDM4 (MDM4 regulator of p53)
- MITF (melanocyte inducing transcription factor)
- NCOA3 (nuclear receptor coactivator 3)
- NFE2L2 (NFE2 like bZIP transcription factor 2): Potency 2.3109 uM; AC50_uM 3.7 uM
- NOD2 (nucleotide binding oligomerization domain containing 2)
- NR1H4 (nuclear receptor subfamily 1 group H member 4)
- NR5A1 (nuclear receptor subfamily 5 group A member 1)
- NR5A2 (nuclear receptor subfamily 5 group A member 2)
- PAX8 (paired box 8): AC50_uM 0.26 uM
- PLK1 (polo like kinase 1): Potency 5.9728 uM
- PRMT1 (protein arginine methyltransferase 1)
- PTGER2 (prostaglandin E receptor 2)
- RIPK2 (receptor interacting serine/threonine kinase 2)
- TDP1 (tyrosyl-DNA phosphodiesterase 1): Potency 0.1458 uM; Potency 0.1836 uM; Potency 0.2114 uM; Potency 0.2593 uM
- TLR9 (toll like receptor 9)
- TNNC1 (troponin C1, slow skeletal and cardiac type)
- TNNI3 (troponin I3, cardiac type)
- TNNT2 (troponin T2, cardiac type)
- TSG101 (tumor susceptibility 101): Potency 6.5064 uM
- USP1 (ubiquitin specific peptidase 1): Potency 25.1189 uM; Potency 79.4328 uM
